# Cerebrovascular Disorders

Organism: Homo sapiens
Source: Harmonizome dataset CTD Gene-Disease Associations
Set type: disease
Association: gene-disease associations by manual literature curation
Measurement: association by literature curation

Genes (201):
EDN1, PLAU, FOS, TNF, IL6, PRL, NOS2, BDNF, TGFB1, CASP3, IL1B, DRD2, IFNG, FAS, BAX, CCL2, SPP1, ABCB1, NOS3, GFAP, CAT, INS, VEGFA, JUN, ICAM1,
LEP, MAPK1, TH, AKT1, TP53, VCAM1, CYP3A4, CXCL8, EGR1, IL1A, IL2, RELA, CTNNB1, IL4, NFKBIA, HSPA5, MAPK3, SOD1, IL10, OAS1, POMC, AGT, GSK3B, GAL, PTGS2,
HMOX1, CAPN2, PPARG, CAMK2A, DUSP1, ABCG2, TNFSF10, NFKB1, MYC, SOD2, STAT3, PRKCD, BCL2, F2, NGF, CASP8, EGFR, JUNB, BAD, CYBA, MAPK8, CDKN1B, MAP2, COL1A1, EDNRB,
OPRM1, AREG, CXCL10, BCL2L1, XBP1, IL12A, GSK3A, NPY1R, HMGCR, CYP2D6, S100A4, ATF3, MPO, IGF1, FGA, DDIT3, ANGPTL6, REN, CYP1A2, CASP9, MBP, PRLR, CASP4, LDLR, SNAI2,
CALB1, MMP2, TNFRSF1A, CALCA, AVP, CXCL2, EGR2, FSHB, TIMP1, SELP, APOE, NPPA, CLU, TIMP3, HTR1A, EGR3, TFRC, RHOA, CEBPB, SREBF1, CCND1, KCNH2, NPPB, ID1, CYP3A5,
CYCS, CDH1, APP, NPY, TGFB2, SERPINE1, HIF1A, MAOA, EIF4EBP1, CCL3, CD68, PLAUR, CTSB, ATF4, IL12B, C3, SCARB1, FGL1, SERPINI1, SLC22A3, CX3CL1, TIMP2, GFRA2, FOSL1, CYP2C9,
CREB1, PMEPA1, CDK1, FGB, PLIN2, NR4A1, CXCL1, ABCA1, COMT, BIRC5, GRIN2B, MMP14, CAMK4, FKBP5, CFI, KIFC1, NR3C1, CYP11A1, IL5, H2AX, TLR3, DCLK1, EDNRA, STAT1, PHF3,
FASLG, HRAS, CALR, PDGFB, BNIP3, CKS1B, PLA2G4A, PRKCE, CASP6, STAT6, CFH, GSTM1, MAOB, PPARGC1A, DBH, ALDH1A1, TNFRSF11B, HTR2A, BCL3, THBS1, NIN, PCNA, KNG1, RAC1, CYP2E1,
TGFA

Link: http://ctdbase.org/detail.go?type=disease&acc=MESH:D002561
